# negative regulation of Wnt protein secretion

Organism: Drosophila melanogaster
Source: Gene Ontology annotations
Aspect: biological process
Evidence codes: IMP mutant phenotype

Any process that stops, prevents, or reduces the frequency, rate or extent of the controlled release of a Wnt protein from a cell.

Genes annotated directly (1):
- mir-8 (mir-8 stem loop): involved in, IMP PMID:18824696

Identifier: GO:0061358
Parent terms: is a negative regulation of cell communication; is a negative regulation of signaling; is a negative regulation of protein secretion; is a regulation of Wnt protein secretion
Regulates: negatively regulates Wnt protein secretion
